Organism: Rattus norvegicus
Source: Gene Ontology annotations
Aspect: cellular component
Evidence codes: IDA direct assay; IEA electronic annotation; ISO sequence orthology; ISS sequence or structural similarity

Genes annotated directly (20):
- Ada (adenosine deaminase): located in, IDA PMID:2253038
- Camk2a (calcium/calmodulin-dependent protein kinase II alpha): located in, IDA PMID:1419001
- Canx (calnexin): located in, IDA PMID:10461883
- Dlg4 (discs large MAGUK scaffold protein 4): located in, IDA PMID:1419001
- Gabarapl1 (GABA type A receptor associated protein like 1): located in, IDA PMID:16650615
- Gria2 (glutamate ionotropic receptor AMPA type subunit 2): located in, IDA PMID:17207780
- Grik2 (glutamate ionotropic receptor kainate type subunit 2): located in, IDA PMID:15844209
- Grik3 (glutamate ionotropic receptor kainate type subunit 3): located in, IDA PMID:15844209
- Hpca (hippocalcin): located in, IDA PMID:8233019
- Kcnab1 (potassium voltage-gated channel subfamily A regulatory beta subunit 1): located in, IDA PMID:8756417
- Klhl17 (kelch-like family member 17): located in, IDA PMID:12063253
- Lrrk2 (leucine-rich repeat kinase 2): located in, IEA; ISO
- Map2 (microtubule-associated protein 2): located in, IDA (part of hippocampal neuron) PMID:3517689
- Map2k1 (mitogen activated protein kinase kinase 1): located in, IDA PMID:9714150
- Map2k4 (mitogen activated protein kinase kinase 4): located in, IDA PMID:9714150
- Mapk1 (mitogen activated protein kinase 1): located in, IDA PMID:9714150
- Mapk8 (mitogen-activated protein kinase 8): located in, IDA PMID:9714150
- Oprm1 (opioid receptor, mu 1): located in, IDA PMID:16194531
- Sod1 (superoxide dismutase 1): located in, ISS; IEA; ISO
- Wls (Wnt ligand secretion mediator): located in, IDA PMID:22001156

Genes annotated directly: located in, IEA (16):
- Flot2 (flotillin 2)
- Kif17 (kinesin family member 17)
- Kif1a (kinesin family member 1A)
- Kif21b (kinesin family member 21B)
- Kif3a (kinesin family member 3a)
- Kif3b (kinesin family member 3B)
- Kif5a (kinesin family member 5A)
- Kif5b (kinesin family member 5B)
- Kif5c (kinesin family member 5C)
- Kifap3 (kinesin-associated protein 3)
- Kifc2 (kinesin family member C2)
- Rab17 (RAB17, member RAS oncogene family)
- Septin9 (septin 9)
- Stau2 (staufen double-stranded RNA binding protein 2)
- Trak2 (trafficking kinesin protein 2)
- Wasf1 (WASP family member 1)

Genes annotated directly: located in, ISO (4):
- Abhd12 (abhydrolase domain containing 12, lysophospholipase)
- Abhd13 (abhydrolase domain containing 13)
- Uhmk1 (U2AF homology motif kinase 1)
- Zc3h14 (zinc finger CCCH type containing 14)

Further genes annotated to more specific terms (2):
- Baiap2 (BAR/IMD domain containing adaptor protein 2)
- Pick1 (protein interacting with PRKCA 1)

GO term: dendrite cytoplasm
All of the contents of a dendrite, excluding the surrounding plasma membrane.
Identifier: GO:0032839
Synonyms: dendritic cytoplasm
Parent terms: is a neuron projection cytoplasm; part of dendrite
Child terms with annotated genes: dendritic spine cytoplasm (3)
